# cation-transporting ATPase activity (GO:0019829)

Organism: Danio rerio
Source: FishEnrichr library GO Molecular Function 2018
Set type: genes annotated to a Gene Ontology molecular function

Genes (21):
atp2a1, atp2a1l, atp2a2a, atp2a2b, atp2a3, atp2b1a, atp2b1b, atp2b2, atp2b3a, atp2b3b, atp2b4, atp2c1, atp5f1d, atp5mc1, atp5mc3a, atp5mc3b, atp5mg, atp5pb, atp5pd, atp7a, si:dkey-28b4
